Organism: Xenopus laevis
Source: Gene Ontology annotations
Aspect: molecular function
Evidence codes: IEA electronic annotation

Genes annotated directly: enables, IEA (7):
- sarm1.S (sterile alpha and TIR motif containing 1 S homeolog)
- sh2b3.S
- sh2b1.L
- sh2b2.S
- sarm1.L (sterile alpha and TIR motif containing 1 L homeolog)
- sh2b2.L
- sh2b3.L

Further genes annotated to more specific terms (4):
irs1.S mapk8ip3.L sh3rf1.S spag9.S

GO term: signaling adaptor activity
The binding activity of a molecule that brings together two or more molecules in a signaling pathway, permitting those molecules to function in a coordinated way. Adaptor molecules themselves do not have catalytic activity.
Identifier: GO:0035591
Synonyms: signaling protein recruiting activity; signalling adaptor activity
Parent terms: is a protein-macromolecule adaptor activity
Child terms with annotated genes: MAP kinase scaffold activity (3); signaling receptor complex adaptor activity (1)
